PMC8926248-pone.0264138.s001.docx-1-FGFR4 FGFR4
Homo sapiens, Enrichr library Rummagene kinases

Study: PMC8926248
Set type: gene sets mined from supplementary tables of open-access papers
Resource: https://rummagene.com/

Genes (29):
- GNAQ (G protein subunit alpha q)
- GNAS (GNAS complex locus)
- GATA4 (GATA binding protein 4)
- GATA3 (GATA binding protein 3)
- FLT3 (fms related receptor tyrosine kinase 3)
- HSD3B2 (hydroxy-delta-5-steroid dehydrogenase, 3 beta- and steroid delta-isomerase 2)
- GSK3B (glycogen synthase kinase 3 beta)
- HRAS (HRas proto-oncogene, GTPase)
- FH (fumarate hydratase)
- FOXL2 (forkhead box L2)
- GNA13 (G protein subunit alpha 13)
- GRM3 (glutamate metabotropic receptor 3)
- IGF1R (insulin like growth factor 1 receptor)
- HGF (hepatocyte growth factor)
- HSD3B1 (hydroxy-delta-5-steroid dehydrogenase, 3 beta- and steroid delta-isomerase 1)
- ID3 (inhibitor of DNA binding 3)
- GABRA6 (gamma-aminobutyric acid type A receptor subunit alpha6)
- H3-5 (H3.5 histone)
- FLCN (folliculin)
- IDH2 (isocitrate dehydrogenase (NADP(+)) 2)
- FUBP1 (far upstream element binding protein 1)
- FLT1 (fms related receptor tyrosine kinase 1)
- HDAC1 (histone deacetylase 1)
- IDH1 (isocitrate dehydrogenase (NADP(+)) 1)
- H3-3A (H3.3 histone A)
- HNF1A (HNF1 homeobox A)
- GNA11 (G protein subunit alpha 11)
- IKBKE (inhibitor of nuclear factor kappa B kinase subunit epsilon)
- GATA6 (GATA binding protein 6)
